Cancer cell, Brain, Central nervous system cancer
Homo sapiens, CellMarker 2.0

Cell Ontology: CL:0001064
Papers: The potential of cerebrospinal fluid-based liquid biopsy approaches in CNS tumors. Neuro-oncology 2019 (PMID 31595305)
Tissue: Brain
Condition: Central nervous system cancer

Marker genes (11):
- PRCH1: experiment (PMID 31595305)
- PTEN (phosphatase and tensin homolog): experiment (PMID 31595305)
- IDH1 (isocitrate dehydrogenase (NADP(+)) 1): experiment (PMID 31595305)
- BRAF (B-Raf proto-oncogene, serine/threonine kinase): experiment (PMID 31595305)
- NRAS (NRAS proto-oncogene, GTPase): experiment (PMID 31595305)
- EGFR (epidermal growth factor receptor): experiment (PMID 31595305)
- KRAS (KRas proto-oncogene, GTPase): experiment (PMID 31595305)
- TP53 (tumor protein p53): experiment (PMID 31595305)
- NF2 (NF2, moesin-ezrin-radixin like (MERLIN) tumor suppressor): experiment (PMID 31595305)
- PIK3R1 (phosphoinositide-3-kinase regulatory subunit 1): experiment (PMID 31595305)
- TERT (telomerase reverse transcriptase): experiment (PMID 31595305)
